# Cornelia de Lange syndrome 3

Organism: Danio rerio
Source: Alliance of Genome Resources disease annotations
Evidence codes: IEA electronic annotation

A Cornelia de Lange syndrome that has material basis in heterozygous mutation in the SMC3 gene on chromosome 10q25.2.

Associated genes (1):
- smc3 (structural maintenance of chromosomes 3): implicated via orthology, IEA based on SMC3 (Dme), SMC3 (Hsa), Smc3 (Mmu)

Identifier: DOID:0080507
Synonyms: CDLS3; Cornelia De Lange syndrome 3 with or without midline brain defects; SMC3-RELATED CONDITION
Parent terms: is a autosomal dominant disease; is a Cornelia de Lange syndrome
